Structure: intestine (part 2 of 4)
Species: Mus musculus
Database: Alliance of Genome Resources curated wild-type expression
Identifier: EMAPA:32874
Synonyms: bowel
Parent terms: part of alimentary system; part of gut
Child terms with annotated genes: large intestine (2487); small intestine (2737); intestine mesenchyme (154); intestine epithelium (410); crypt of lieberkuhn (90); intestine mucosa (248); intestine muscularis (41); intestine wall (420); intestine vascular element (8)
Aspect: anatomical structure
Further genes annotated only to more specific terms: 2631

Genes expressed here, continued:
- Dlx2: (TS22, RNA in situ) PMID:14681479
- Dlx3: (TS22, RNA in situ) PMID:14681479
- Dmpk (dystrophia myotonica-protein kinase): (TS24, RNA in situ) PMID:12915312
- Dmrta2: (TS22, RNA in situ) PMID:14681479
- Dnajb6: (TS28, northern) PMID:10021343
- Dnajc16: (TS22, RNA in situ) PMID:14681479
- Dnm2: (TS22, RNA in situ) PMID:23092955; (TS24, RNA in situ) PMID:23092955
- Dnm3os: (TS28, RT-PCR) PMID:20534588; (TS28, RT-PCR) PMID:29716997
- Dnmt1: (TS22, RNA in situ) PMID:14681479; (TS26, RNA in situ) PMID:9794235
- Dnmt3b (DNA methyltransferase 3B): (TS22, RNA in situ) PMID:14681479
- Dnmt3l: (TS22, RNA in situ) PMID:14681479; (TS28, northern) PMID:12787504
- Dolpp1: (TS22, RNA in situ) PMID:14681479
- Donson: (TS22, RNA in situ) PMID:28630177
- Dpm1: (TS22, RNA in situ) PMID:14681479
- Dpp8: (TS25, RNA in situ) PMID:19581630
- Dpp9: (TS25, RNA in situ) PMID:19581630
- Dppa5a: (TS28, northern) PMID:12787504
- Dpyd: (TS22, RNA in situ) PMID:14681479
- Dpysl3: (TS27, RNA in situ) PMID:16632597; (TS22, RNA in situ) PMID:14681479; 1 more
- Dpysl4 (dihydropyrimidinase-like 4): (TS22, RNA in situ) PMID:14681479
- Drd2: (TS22, RNA in situ) PMID:14681479
- Drg1: (TS22, RNA in situ) PMID:14681479
- Dtd1: (TS22, RNA in situ) PMID:14681479
- Dtx1: (TS23, western) PMID:28263185
- Dtx3l: (TS23, western) PMID:28263185
- Dtymk: (TS22, RNA in situ) PMID:14681479
- Dusp1: (TS22, RNA in situ) PMID:14681479
- Dusp10: (TS22, RNA in situ) PMID:14681479
- Dusp14: (TS22, RNA in situ) PMID:14681479
- Dusp16: (TS22, RNA in situ) PMID:14681479
- Dusp22 (dual specificity phosphatase 22): (TS22, RNA in situ) PMID:14681479
- Dusp7 (dual specificity phosphatase 7): (TS22, RNA in situ) PMID:14681479
- Dusp9: (TS22, RNA in situ) PMID:14681479
- Dync1h1: (TS28, RT-PCR) PMID:16309881; (TS27, RT-PCR) PMID:16309881
- Dync1i2: (TS28, RT-PCR) PMID:20657784
- Dynlt1b: (TS24, RNA in situ) PMID:15226823
- E2f1 (E2F transcription factor 1): (TS26, RNA in situ) PMID:8788032
- E2f2: (TS21, RNA in situ) PMID:9149906; (TS19, RNA in situ) PMID:9149906
- E2f3 (E2F transcription factor 3): (TS22, RNA in situ) PMID:14681479
- E2f4: (TS22, RNA in situ) PMID:14681479
- E2f5: (TS21, RNA in situ) PMID:9149906
- E2f6: (TS28, RT-PCR) PMID:14614146; (TS28, RT-PCR) PMID:11594747; 2 more
- E4f1: (TS26, RT-PCR) PMID:39747033; (TS22, RNA in situ) PMID:14681479
- Eaf2: (TS23, RNA in situ) PMID:14517999
- Ebf3: (TS23, RNA in situ) PMID:16632597
- Ech1: (TS22, RNA in situ) PMID:14681479
- Echs1: (TS22, RNA in situ) PMID:14681479
- Eci2: (TS22, RNA in situ) PMID:14681479
- Ecscr: (TS28, northern) PMID:19416853; (TS28, RT-PCR) PMID:19416853
- Edn1 (endothelin 1): (TS21, RNA in situ) PMID:8575440; (TS25, RT-PCR) PMID:12193078; 8 more
- Edn2: (TS25, RT-PCR) PMID:12193078; (TS28, RT-PCR) PMID:12193061; 7 more
- Edn3 (endothelin 3): (TS23, RT-PCR) PMID:29196262; (TS20, RT-PCR) PMID:9895385; 3 more
- Ednra: (TS28, RT-PCR) PMID:10194519
- Ednrb (endothelin receptor type B): (TS23, RT-PCR) PMID:29196262; (TS28, RT-PCR) PMID:10194519; 3 more
- Efna1: (TS22, RNA in situ) PMID:14681479
- Efna5: (TS22, RNA in situ) PMID:14681479
- Efnb1: (TS22, RNA in situ) PMID:14681479
- Egfl7: (TS28, RT-PCR) PMID:15162510
- Egfl8: (TS28, RT-PCR) PMID:15162510
- Ehd1: (TS28, northern) PMID:10395801
- Ehf: (TS28, RT-PCR) PMID:16971476; (TS25, RT-PCR) PMID:16971476
- Ehhadh: (TS22, RNA in situ) PMID:14681479
- Ehmt1: (TS22, RNA in situ) PMID:14681479
- Eif2ak4: (TS26, RT-PCR) PMID:32324833
- Eif4e: (TS26, western) PMID:22751931
- Eif4e2: (TS26, western) PMID:22751931
- Elavl1: (TS28, western) PMID:11103939
- Elavl2: (TS23, RNA in situ) PMID:16632597
- Elavl4: (TS23, RNA in situ) PMID:16632597
- Elf1: (TS22, RNA in situ) PMID:14681479
- Elf2 (E74-like factor 2): (TS22, RNA in situ) PMID:14681479
- Elf4: (TS22, RNA in situ) PMID:14681479
- Elk1: (TS22, RNA in situ) PMID:14681479
- Elk3: (TS22, RNA in situ) PMID:14681479
- Ell: (TS27, RNA in situ) PMID:9037066; (TS24, RNA in situ) PMID:9037066
- Elovl5: (TS22, RNA in situ) PMID:14681479
- Elovl6: (TS22, RNA in situ) PMID:14681479
- Emilin1: (TS24, RNA in situ) PMID:12475644; (TS27, RT-PCR) PMID:14996434; 1 more
- Emilin2: (TS27, RT-PCR) PMID:14996434; (TS28, RT-PCR) PMID:14996434
- Emilin3: (TS27, northern) PMID:22334695; (TS27, RT-PCR) PMID:22334695
- Eml4: (TS26, RNA in situ) PMID:17196341; (TS23, RNA in situ) PMID:17196341
- Emp3: (TS28, northern) PMID:9204931; (TS23, northern) PMID:9204931
- En1: (TS22, RNA in situ) PMID:14681479
- Enc1 (ectodermal-neural cortex 1): (TS22, RNA in situ) PMID:14681479
- Endog: (TS28, immunohistochemistry) PMID:17762883
- Eno1: (TS22, RNA in situ) PMID:14681479; (TS22, RNA in situ) PMID:17626619; 1 more
- Eno2: (TS22, RNA in situ) PMID:14681479; (TS22, RNA in situ) PMID:17626619
- Eno3: (TS22, RNA in situ) PMID:17626619; (TS22, RNA in situ) PMID:14681479
- Enoph1: (TS22, RNA in situ) PMID:14681479
- Enpp2: (TS22, RNA in situ) PMID:14681479; (TS20, RNA in situ) PMID:17366625
- Entpd3: (TS22, RNA in situ) PMID:14681479
- Entpd4: (TS22, RNA in situ) PMID:14681479
- Epb41l2 (erythrocyte membrane protein band 4.1 like 2): (TS24, RNA in situ) PMID:15226823
- Epcam: (TS22, RNA in situ) PMID:14681479; (TS19, RT-PCR) PMID:22266179; 1 more
- Epha2: (TS28, knock-in reporter) PMID:11287184
- Epha3 (Eph receptor A3): (TS22, RNA in situ) PMID:14681479
- Epha4: (TS22, RNA in situ) PMID:14681479
- Epha7: (TS22, RNA in situ) PMID:14681479
- Ephb2: (TS22, RNA in situ) PMID:14681479
- Ephb3: (TS28, northern) PMID:7478528
- Ephb4: (TS28, northern) PMID:7478528
- Ephb6: (TS22, RNA in situ) PMID:14681479
- Ephx2: (TS22, RNA in situ) PMID:14681479
- Eps8: (TS28, northern) PMID:14565974; (TS24, RNA in situ) PMID:7566980
- Eps8l2: (TS28, northern) PMID:14565974
- Eps8l3: (TS28, northern) PMID:14565974; (TS22, RNA in situ) PMID:14681479
- Eras: (TS28, northern) PMID:12787504
- Erg (ETS transcription factor): (TS22, RNA in situ) PMID:14681479; (TS25, immunohistochemistry) PMID:21060730
- Erh: (TS22, RNA in situ) PMID:14681479
- Ern1: (TS28, RT-PCR) PMID:11146108
- Esco2: (TS22, RNA in situ) PMID:14681479
- Esd: (TS22, RNA in situ) PMID:14681479
- Espl1: (TS22, RNA in situ) PMID:14681479
- Esr1: (TS22, RNA in situ) PMID:14681479
- Esrp1: (TS20, RNA in situ) PMID:23233200
- Esrra (estrogen related receptor, alpha): (TS18, RT-PCR) PMID:16971476; (TS24, RNA in situ) PMID:9271417; 4 more
- Esrrb: (TS18, RT-PCR) PMID:16971476; (TS23, RT-PCR) PMID:16971476; 2 more
- Ess2 (ess-2 splicing factor): (TS28, RT-PCR) PMID:14614146
- Etfa: (TS22, RNA in situ) PMID:14681479
- Etfdh: (TS22, RNA in situ) PMID:14681479
- Etl4: (TS28, northern) PMID:16204209
- Etnk2: (TS21, RT-PCR) PMID:18755794
- Ets1: (TS22, northern) PMID:7689222; (TS28, northern) PMID:7689222; 2 more
- Ets2: (TS22, northern) PMID:7689222; (TS22, RNA in situ) PMID:14681479; 2 more
- Etv1 (ets variant 1): (TS28, northern) PMID:1340465; (TS23, RNA in situ) PMID:16632597
- Etv6: (TS22, RNA in situ) PMID:14681479
- Eva1c: (TS22, RNA in situ) PMID:14681479
- Ext1 (exostosin glycosyltransferase 1): (TS22, RNA in situ) PMID:14681479
- Extl3: (TS22, RNA in situ) PMID:14681479
- Ezh1: (TS28, RT-PCR) PMID:40923763
- Ezh2: (TS20, immunohistochemistry) PMID:21630475; (TS28, RT-PCR) PMID:40923763; 4 more
- Ezr: (TS24, RNA in situ) PMID:23229862; (TS22, RNA in situ) PMID:14681479
- F2: (TS28, RT-PCR) PMID:15265030
- F730043M19Rik: (TS28, RT-PCR) PMID:29716997
- Faap20: (TS28, knock-in reporter) PMID:25917546
- Fabp1: (TS25, RT-PCR) PMID:15809042; (TS25, RT-PCR) PMID:15060137; 1 more
- Fabp2: (TS25, RT-PCR) PMID:15060137; (TS25, RT-PCR) PMID:15809042; 2 more
- Fabp7: (TS23, immunohistochemistry) PMID:19235728
- Fads1: (TS22, RNA in situ) PMID:14681479
- Fah: (TS22, RNA in situ) PMID:14681479
- Faiml: (TS28, RT-PCR) PMID:34326397
- Fam114a2: (TS22, RNA in situ) PMID:14681479
- Fam220a: (TS28, northern) PMID:23917203
- Fam246a (family with sequence similarity 246 member A): (TS28, RT-PCR) PMID:32668405
- Fam3c: (TS28, western) PMID:27256505
- Fanca: (TS28, RT-PCR) PMID:10936049; (TS28, western) PMID:11918676; 1 more
- Fars2: (TS22, RNA in situ) PMID:14681479
- Farsb: (TS22, RNA in situ) PMID:14681479
- Fasn: (TS22, RNA in situ) PMID:14681479
- Fblim1: (TS28, northern) PMID:14757752; (TS21, RNA in situ) PMID:14757752
- Fbln1: (TS27, northern) PMID:8850569; (TS21, northern) PMID:8850569; 1 more
- Fbln2 (fibulin 2): (TS21, northern) PMID:8850569; (TS27, northern) PMID:8850569
- Fbp2: (TS22, RNA in situ) PMID:14681479
- Fbxo15: (TS28, northern) PMID:12787504
- Fbxo25: (TS22, RNA in situ) PMID:16278047
- Fbxo6 (F-box protein 6): (TS28, northern) PMID:12939278
- Fcgrt: (TS28, RT-PCR) PMID:10836253; (TS27, RT-PCR) PMID:10836253
- Fdft1: (TS22, RNA in situ) PMID:14681479
- Fdps: (TS22, RNA in situ) PMID:14681479
- Fendrr: (TS20, RT-PCR) PMID:24939938; (TS28, RT-PCR) PMID:24939938
- Ferd3l: (TS23, RT-PCR) PMID:11472856
- Fgf1: (TS22, RNA in situ) PMID:14681479
- Fgf10: (TS28, RT-PCR) PMID:16470835; (TS22, RNA in situ) PMID:16123981; 1 more
- Fgf13: (TS22, RNA in situ) PMID:14681479; (TS22, RNA in situ) PMID:9232594; 1 more
- Fgf5: (TS22, RNA in situ) PMID:14681479
- Fgf9: (TS22, RNA in situ) PMID:14681479
- Fgfbp1: (TS28, northern) PMID:9178765; (TS25, northern) PMID:9178765
- Fgfr1: (TS22, RNA in situ) PMID:14681479
- Fgfr2: (TS22, RNA in situ) PMID:14681479
- Fgfr3: (TS22, RNA in situ) PMID:14681479
- Fgfr4: (TS22, RNA in situ) PMID:16123981; (TS22, RNA in situ) PMID:14681479
- Fgfrl1: (TS25, RNA in situ) PMID:12813049
- Fh1: (TS22, RNA in situ) PMID:17626619; (TS22, RNA in situ) PMID:14681479
- Fkbp3: (TS22, RNA in situ) PMID:14681479
- Flna: (TS20, RNA in situ) PMID:10679933
- Flot1: (TS22, RNA in situ) PMID:14681479
- Flt1: (TS25, RNA in situ) PMID:8573716
- Flt4: (TS23, immunohistochemistry) PMID:17576138; (TS25, immunohistochemistry) PMID:17576138; 5 more
- Fn1: (TS19, RT-PCR) PMID:29196262; (TS20, RT-PCR) PMID:29196262; 3 more
- Folr1: (TS22, RNA in situ) PMID:14681479
- Fosb: (TS27, immunohistochemistry) PMID:8668344
- Fosl2: (TS28, RT-PCR) PMID:7700631
- Foxa1: (TS22, RNA in situ) PMID:14681479; (TS20, RNA in situ) PMID:8187630; 3 more
- Foxa2: (TS22, RNA in situ) PMID:14681479; (TS20, immunohistochemistry) PMID:24968361; 4 more
- Foxa3: (TS19, RNA in situ) PMID:8187630; (TS20, RNA in situ) PMID:8187630
- Foxd1: (TS22, RNA in situ) PMID:29031500; (TS21, RNA in situ) PMID:29031500; 1 more
- Foxd2: (TS22, RNA in situ) PMID:14681479
- Foxd3 (forkhead box D3): (TS22, RNA in situ) PMID:14681479
- Foxf1 (forkhead box F1): (TS22, RNA in situ) PMID:14681479; (TS20, RT-PCR) PMID:24939938; 3 more
- Foxf2: (TS22, RNA in situ) PMID:14681479
- Foxi1: (TS22, RNA in situ) PMID:14681479
- Foxj1: (TS26, RT-PCR) PMID:28666954
- Foxj2: (TS22, RNA in situ) PMID:14681479
- Foxl1: (TS22, RNA in situ) PMID:14681479
- Foxm1: (TS22, RNA in situ) PMID:14681479
- Foxn3: (TS28, RT-PCR) PMID:20691664
- Foxo3: (TS22, RNA in situ) PMID:14681479
- Foxp1: (TS24, RNA in situ) PMID:11358962; (TS20, immunohistochemistry) PMID:14516685
- Foxp2: (TS24, RNA in situ) PMID:11358962; (TS20, immunohistochemistry) PMID:14516685
- Foxp4: (TS20, immunohistochemistry) PMID:14516685
- Frat2: (TS22, RNA in situ) PMID:14681479
- Frk: (TS28, northern) PMID:7733928
- Fto: (TS26, RT-PCR) PMID:35874829; (TS26, western) PMID:35874829
- Fuca1 (fucosidase, alpha-L- 1, tissue): (TS22, RNA in situ) PMID:14681479
- Furin: (TS28, RT-PCR) PMID:18664504
- Fxn: (TS22, RNA in situ) PMID:9241270
- Fxr1: (TS28, RT-PCR) PMID:25313962; (TS28, RT-PCR) PMID:32328638
- Fyn: (TS22, RNA in situ) PMID:14681479; (TS28, northern) PMID:8570184
- Fzd2: (TS22, RNA in situ) PMID:14681479; (TS22, RNA in situ) PMID:17953485
- Fzd4 (frizzled class receptor 4): (TS22, RNA in situ) PMID:14681479
- Fzd5: (TS22, RNA in situ) PMID:14681479; (TS26, RT-PCR) PMID:35874829
- Fzd6: (TS22, RNA in situ) PMID:14681479
- Fzd7: (TS22, RNA in situ) PMID:14681479
- Fzd8: (TS26, RT-PCR) PMID:35874829
- G3bp1 (G3BP stress granule assembly factor 1): (TS22, RNA in situ) PMID:14681479
- G6pc1: (TS26, RNA in situ) PMID:9750160
- Gaa: (TS24, RNA in situ) PMID:10233847
- Gab1: (TS28, western) PMID:30154213
- Gabpa: (TS22, RNA in situ) PMID:14681479; (TS28, northern) PMID:1340465
- Gabrb1: (TS22, RNA in situ) PMID:17953485; (TS22, RNA in situ) PMID:14681479
- Gabrb2: (TS22, RNA in situ) PMID:14681479; (TS22, RNA in situ) PMID:17953485
- Gale: (TS22, RNA in situ) PMID:14681479
- Galk1: (TS22, RNA in situ) PMID:14681479; (TS23, RNA in situ) PMID:10915771
- Galk2: (TS22, RNA in situ) PMID:14681479
- Galm: (TS22, RNA in situ) PMID:14681479
- Galnt1: (TS22, RNA in situ) PMID:11278534; (TS22, RNA in situ) PMID:14681479
- Galnt10 (polypeptide N-acetylgalactosaminyltransferase 10): (TS22, RNA in situ) PMID:11278534
- Galnt12: (TS22, RNA in situ) PMID:14681479
- Galnt17: (TS22, RNA in situ) PMID:14681479
- Galnt18: (TS22, RNA in situ) PMID:14681479
- Galnt7: (TS22, RNA in situ) PMID:14681479
- Gan: (TS22, RNA in situ) PMID:14681479
- Ganab: (TS22, RNA in situ) PMID:14681479
- Gap43: (TS23, RNA in situ) PMID:16632597
- Gapdh: (TS22, RNA in situ) PMID:14681479; (TS22, RNA in situ) PMID:17626619
- Gars1: (TS22, RNA in situ) PMID:14681479
- Gart: (TS22, RNA in situ) PMID:14681479
- Gas1: (TS22, RNA in situ) PMID:14681479
- Gas5: (TS22, RNA in situ) PMID:14681479
- Gast: (TS25, RT-PCR) PMID:26057579
- Gata4: (TS28, RT-PCR) PMID:20041118; (TS28, RT-PCR) PMID:15539431; 1 more
- Gata6: (TS20, RT-PCR) PMID:24939938; (TS28, RT-PCR) PMID:24939938; 1 more
- Gata6os: (TS28, RT-PCR) PMID:24939938; (TS20, RT-PCR) PMID:24939938
- Gba1: (TS27, RNA in situ) PMID:11749048; (TS28, RNA in situ) PMID:11749048
- Gcat: (TS22, RNA in situ) PMID:14681479
- Gcg: (TS25, RT-PCR) PMID:12702762; (TS24, RT-PCR) PMID:24680895
- Gcgr: (TS26, RT-PCR) PMID:8156917
- Gch1: (TS22, RNA in situ) PMID:14681479
- Gck: (TS22, RNA in situ) PMID:17626619
- Gclc: (TS22, RNA in situ) PMID:14681479; (TS26, immunohistochemistry) PMID:11933164
- Gcn1: (TS26, RT-PCR) PMID:32324833
- Gcnt2: (TS22, RNA in situ) PMID:14681479
- Gcsh: (TS22, RNA in situ) PMID:14681479
- Gdf3: (TS28, northern) PMID:12787504
- Gdi2: (TS22, RNA in situ) PMID:14681479
- Gdnf: (TS23, RT-PCR) PMID:29196262; (TS21, RNA in situ) PMID:8657308; 2 more
- Gfpt1: (TS22, RNA in situ) PMID:14681479
- Gfra1: (TS23, RNA in situ) PMID:16632597
- Gfra2: (TS23, RT-PCR) PMID:29196262; (TS19, RT-PCR) PMID:29196262; 1 more
- Ggt6: (TS22, RNA in situ) PMID:14681479
- Ghitm (growth hormone inducible transmembrane protein): (TS28, northern) PMID:16412389; (TS22, RNA in situ) PMID:14681479
- Gigyf2 (GRB10 interacting GYF protein 2): (TS26, western) PMID:22751931
- Gja1: (TS22, RNA in situ) PMID:14681479
- Gja10: (TS28, northern) PMID:10329667
- Gjd4: (TS24, RT-PCR) PMID:15466892; (TS24, western) PMID:15466892
- Glb1: (TS22, RNA in situ) PMID:14681479
- Gli1 (GLI-Kruppel family member GLI1): (TS21, RT-PCR) PMID:26057579
- Gli2: (TS21, RT-PCR) PMID:26057579
- Gli3: (TS21, RT-PCR) PMID:26057579
- Glp1r: (TS25, RT-PCR) PMID:12702762; (TS26, RT-PCR) PMID:8156917
- Glrx: (TS22, RNA in situ) PMID:14681479
- Gls: (TS22, RNA in situ) PMID:14681479
- Glud1: (TS22, RNA in situ) PMID:14681479
- Glul: (TS22, RNA in situ) PMID:14681479
- Gm11837: (TS28, RT-PCR) PMID:29716997
- Gm12678: (TS28, RT-PCR) PMID:29716997
- Gm12680: (TS28, RT-PCR) PMID:29716997
- Gm12962: (TS28, RT-PCR) PMID:29716997
- Gm12999: (TS28, RT-PCR) PMID:29716997
- Gm13855: (TS28, RT-PCR) PMID:29716997
- Gm15318: (TS28, RT-PCR) PMID:29716997
- Gm16010: (TS28, RT-PCR) PMID:29716997
- Gm16163 (predicted gene 16163): (TS28, RT-PCR) PMID:29716997
- Gm16310: (TS28, RT-PCR) PMID:29716997
- Gm17501 (predicted gene, 17501): (TS28, RT-PCR) PMID:29716997
- Gm20186: (TS22, RNA in situ) PMID:14681479
- Gm20634: (TS28, RT-PCR) PMID:29716997
- Gm40264: (TS22, RNA in situ) PMID:28335007
- Gm43190: (TS28, RT-PCR) PMID:29716997
- Gm773: (TS28, RT-PCR) PMID:34326397
- Gmds: (TS22, RNA in situ) PMID:14681479
- Gmfg: (TS28, northern) PMID:16873721
- Gmppb: (TS22, RNA in situ) PMID:14681479
- Gmps: (TS22, RNA in situ) PMID:14681479
- Gnai2: (TS22, RNA in situ) PMID:14681479
- Gnao1: (TS22, RNA in situ) PMID:14681479
- Gnb1l: (TS28, RT-PCR) PMID:14614146
- Gne: (TS22, RNA in situ) PMID:14681479
- Gng2: (TS23, RNA in situ) PMID:16632597
- Gng3: (TS23, RNA in situ) PMID:16632597; (TS27, RNA in situ) PMID:16632597
- Gnmt: (TS28, RT-PCR) PMID:15939374
- Gnpat: (TS22, RNA in situ) PMID:14681479
- Gnpnat1: (TS22, RNA in situ) PMID:14681479
- Gnptg: (TS28, RT-PCR) PMID:15716021
- Golga4: (TS22, RNA in situ) PMID:14681479
- Got1: (TS22, RNA in situ) PMID:14681479
- Got2: (TS22, RNA in situ) PMID:14681479
- Gpa33: (TS26, RNA in situ) PMID:10960348
- Gpam: (TS22, RNA in situ) PMID:14681479
- Gpat4: (TS28, northern) PMID:16449762
- Gpc6: (TS21, RNA in situ) PMID:10480909
- Gpd1l: (TS22, RNA in situ) PMID:14681479
- Gpd2: (TS22, RNA in situ) PMID:14681479
- Gpi1: (TS22, RNA in situ) PMID:17626619; (TS22, RNA in situ) PMID:14681479
- Gpld1: (TS22, RNA in situ) PMID:14681479
- Gpr101 (G protein-coupled receptor 101): (TS22, RNA in situ) PMID:14681479
- Gpr12: (TS26, RNA in situ) PMID:12574419
- Gpr88: (TS22, RNA in situ) PMID:14681479
- Gprc5b: (TS28, RT-PCR) PMID:15677768
- Gprc5d: (TS28, RT-PCR) PMID:15677768
- Gpx1: (TS23, northern) PMID:8165054; (TS21, northern) PMID:8165054; 2 more
- Gpx2: (TS26, RNA in situ) PMID:21323725; (TS22, RNA in situ) PMID:14681479
- Gpx3: (TS25, immunohistochemistry) PMID:21948268; (TS22, RNA in situ) PMID:14681479; 3 more
- Gpx6: (TS22, RNA in situ) PMID:14681479
- Gpx7: (TS22, RNA in situ) PMID:14681479
- Gpx8: (TS22, RNA in situ) PMID:14681479
- Grb2: (TS25, RNA in situ) PMID:7689150
- Greb1l: (TS24, RNA in situ) PMID:29100091
- Grhl2: (TS22, RNA in situ) PMID:14681479
- Grin1 (glutamate receptor, ionotropic, NMDA1 (zeta 1)): (TS22, RNA in situ) PMID:14681479; (TS22, RNA in situ) PMID:17953485
- Gsn: (TS25, western) PMID:9819354; (TS22, RNA in situ) PMID:14681479; 2 more
- Gss (glutathione synthetase): (TS22, RNA in situ) PMID:14681479
- Gsta4 (glutathione S-transferase, alpha 4): (TS22, RNA in situ) PMID:14681479
- Gstm1: (TS22, RNA in situ) PMID:14681479
- Gstm2: (TS22, RNA in situ) PMID:14681479
- Gstm4: (TS22, RNA in situ) PMID:14681479
- Gstm5: (TS22, RNA in situ) PMID:14681479
- Gstm6: (TS21, RT-PCR) PMID:19098141
- Gsto1: (TS22, RNA in situ) PMID:14681479
- Gsto2: (TS22, RNA in situ) PMID:14681479
- Gstp1: (TS22, RNA in situ) PMID:14681479
- Gstp2: (TS22, RNA in situ) PMID:14681479
- Gstt1: (TS22, RNA in situ) PMID:14681479
- Gstz1: (TS22, RNA in situ) PMID:14681479
- Gtf2h2: (TS22, RNA in situ) PMID:14681479
- Gtf2i: (TS24, immunohistochemistry) PMID:20642858; (TS22, RNA in situ) PMID:9521869
- Gtf3c2: (TS22, RNA in situ) PMID:14681479
- Gucy1a1: (TS22, RNA in situ) PMID:14681479
- Gucy1b1: (TS22, RNA in situ) PMID:14681479
- Gucy2c: (TS22, RNA in situ) PMID:14681479; (TS22, RNA in situ) PMID:8780725; 1 more
- Guk1: (TS22, RNA in situ) PMID:14681479
- Gusb: (TS22, RNA in situ) PMID:14681479
- Gys1: (TS22, RNA in situ) PMID:14681479
- H19: (TS27, northern) PMID:11923202; (TS22, RNA in situ) PMID:1811930
- H2bc4: (TS22, RNA in situ) PMID:14681479
- H4c1: (TS28, RT-PCR) PMID:21605641; (TS27, RT-PCR) PMID:21605641
- H4c11: (TS27, RT-PCR) PMID:21605641; (TS28, RT-PCR) PMID:21605641
- H4c12: (TS27, RT-PCR) PMID:21605641; (TS28, RT-PCR) PMID:21605641
- H4c14: (TS27, RT-PCR) PMID:21605641; (TS28, RT-PCR) PMID:21605641
- H4c16: (TS28, RT-PCR) PMID:21605641; (TS27, RT-PCR) PMID:21605641
- H4c17: (TS27, RT-PCR) PMID:21605641; (TS28, RT-PCR) PMID:21605641
- H4c2: (TS27, RT-PCR) PMID:21605641; (TS28, RT-PCR) PMID:21605641
- H4c3: (TS27, RT-PCR) PMID:21605641; (TS28, RT-PCR) PMID:21605641
- H4c4: (TS28, RT-PCR) PMID:21605641; (TS27, RT-PCR) PMID:21605641
- H4c6: (TS27, RT-PCR) PMID:21605641; (TS28, RT-PCR) PMID:21605641
- H4c8: (TS27, RT-PCR) PMID:21605641; (TS28, RT-PCR) PMID:21605641
- H4c9: (TS28, RT-PCR) PMID:21605641; (TS27, RT-PCR) PMID:21605641
- Hadh: (TS22, RNA in situ) PMID:14681479
- Hadha: (TS22, RNA in situ) PMID:14681479
- Hagh: (TS22, RNA in situ) PMID:14681479
- Hand1: (TS28, RNase protection) PMID:7649392; (TS22, RNA in situ) PMID:14681479; 2 more
- Hap1: (TS22, RNA in situ) PMID:14681479
- Hars1: (TS22, RNA in situ) PMID:14681479
- Haus6: (TS22, RNA in situ) PMID:14681479
- Hdac1: (TS21, immunohistochemistry) PMID:15060137; (TS21, RT-PCR) PMID:15060137; 5 more
- Hdac10: (TS28, northern) PMID:11677242
- Hdac2: (TS25, immunohistochemistry) PMID:15060137; (TS23, RNA in situ) PMID:15060137; 2 more
- Hdc: (TS22, RNA in situ) PMID:14681479
- Hdgf: (TS23, RT-PCR) PMID:15060137; (TS21, RT-PCR) PMID:15060137; 1 more
- Hdgfl2: (TS24, RNA in situ) PMID:15226823
- Hecw1: (TS22, RNA in situ) PMID:14681479
- Helz2: (TS22, RNA in situ) PMID:14681479
- Hes3 (hes family bHLH transcription factor 3): (TS22, RNA in situ) PMID:14681479
- Hes6 (hairy and enhancer of split 6): (TS22, RNA in situ) PMID:14681479
- Hgd: (TS22, RNA in situ) PMID:14681479
- Hic1: (TS28, RT-PCR) PMID:21309068
- Hif1an: (TS28, western) PMID:20399150
- Hikeshi (heat shock protein nuclear import factor): (TS23, immunohistochemistry) PMID:16157679
- Hinfp: (TS28, RT-PCR) PMID:21605641; (TS27, RT-PCR) PMID:21605641
- Hipk2: (TS22, RNA in situ) PMID:14681479
- Hira: (TS28, RT-PCR) PMID:14614146
- Hivep1: (TS27, northern) PMID:10825206
- Hk1: (TS22, RNA in situ) PMID:14681479; (TS22, RNA in situ) PMID:17626619
- Hk2: (TS22, RNA in situ) PMID:14681479; (TS22, RNA in situ) PMID:17626619
- Hk3: (TS22, RNA in situ) PMID:17626619
- Hkdc1: (TS22, RNA in situ) PMID:14681479
- Hmces (5-hydroxymethylcytosine (hmC) binding, ES cell specific): (TS28, RT-PCR) PMID:29020633
- Hmga1: (TS25, RNA in situ) PMID:8957086
- Hmga2: (TS21, immunohistochemistry) PMID:30654938; (TS22, immunohistochemistry) PMID:30654938
- Hmgb1: (TS24, immunohistochemistry) PMID:19679874
- Hmgcs1: (TS22, RNA in situ) PMID:14681479
- Hmgcs2: (TS22, RNA in situ) PMID:14681479
- Hmgn1: (TS22, RNA in situ) PMID:14681479
- Hmgn2: (TS28, northern) PMID:9727833
- Hmox1: (TS22, RNA in situ) PMID:14681479
- Hmox2: (TS22, RNA in situ) PMID:14681479
- Hmx3: (TS23, RNA in situ) PMID:16632597
- Hnf1a: (TS22, RNA in situ) PMID:1685890; (TS25, RNA in situ) PMID:1685890
- Hnf1aos1: (TS28, RT-PCR) PMID:29716997
- Hnf1b: (TS22, RNA in situ) PMID:14681479
- Hnf4a: (TS18, RT-PCR) PMID:16971476; (TS21, RT-PCR) PMID:16971476; 4 more
- Hnf4aos (hepatic nuclear factor 4 alpha, opposite strand): (TS28, RT-PCR) PMID:29716997
- Hnf4g: (TS25, RT-PCR) PMID:16971476; (TS23, RT-PCR) PMID:16971476; 2 more
- Hnrnpd: (TS28, western) PMID:11103939
- Hnrnpdl: (TS22, RNA in situ) PMID:14681479
- Homer1: (TS22, RNA in situ) PMID:14681479
- Hopx: (TS24, RT-PCR) PMID:24680895; (TS28, northern) PMID:12297045
- Hoxa1: (TS28, northern) PMID:2891503; (TS28, nuclease S1) PMID:2891503
- Hoxa2: (TS22, RNA in situ) PMID:14681479
- Hoxa5: (TS26, RT-PCR) PMID:28363633; (TS26, RT-PCR) PMID:12527197; 4 more
- Hoxa6: (TS20, RNA in situ) PMID:2575552
- Hoxa9: (TS22, RNA in situ) PMID:14681479
- Hoxb3os: (TS28, RT-PCR) PMID:29716997
- Hoxb4: (TS22, RNA in situ) PMID:14681479
- Hoxb5: (TS28, RT-PCR) PMID:12527197; (TS26, RT-PCR) PMID:12527197; 1 more
- Hoxb6: (TS21, RT-PCR) PMID:16971476
- Hoxc6: (TS20, RNA in situ) PMID:2458223
- Hoxc8: (TS21, RT-PCR) PMID:16971476; (TS25, RT-PCR) PMID:16971476
- Hoxd10: (TS22, RNA in situ) PMID:2569970; (TS22, RNA in situ) PMID:14681479
- Hoxd11: (TS20, RNA in situ) PMID:1676674
- Hoxd3 (homeobox D3): (TS25, RNA in situ) PMID:8710855
- Hoxd3os1: (TS28, RT-PCR) PMID:29716997
- Hoxd4: (TS28, nuclease S1) PMID:2898782; (TS23, RNA in situ) PMID:16632597
- Hoxd9: (TS20, RNA in situ) PMID:1676674; (TS22, RNA in situ) PMID:2569970
- Hpgds (hematopoietic prostaglandin D synthase): (TS22, RNA in situ) PMID:14681479
- Hpn: (TS28, RT-PCR) PMID:12744720
- Hprt1: (TS22, RNA in situ) PMID:14681479
- Hs3st2: (TS22, RNA in situ) PMID:14681479
- Hs3st3a1: (TS22, RNA in situ) PMID:14681479
- Hs6st1 (heparan sulfate 6-O-sulfotransferase 1): (TS22, RNA in situ) PMID:14681479
- Hsd11b1: (TS22, RNA in situ) PMID:14681479
- Hsd17b10 (hydroxysteroid (17-beta) dehydrogenase 10): (TS22, RNA in situ) PMID:14681479
- Hsd17b12: (TS22, RNA in situ) PMID:14681479
- Hsd3b7: (TS22, RNA in situ) PMID:14681479
- Hspa8: (TS22, western) PMID:9431456; (TS19, western) PMID:9431456
- Hspb7: (TS22, RNA in situ) PMID:14681479
- Hspb8: (TS22, RNA in situ) PMID:14681479
- Hsph1: (TS19, western) PMID:9431456; (TS22, western) PMID:9431456
- Htr2b: (TS28, RT-PCR) PMID:1426253
- Htra4: (TS28, RT-PCR) PMID:26353049
- Hyls1: (TS23, RNA in situ) PMID:15843405
- Iars1: (TS22, RNA in situ) PMID:14681479
- Iars2: (TS22, RNA in situ) PMID:14681479
- Icam1: (TS25, immunohistochemistry) PMID:10330270
- Id1: (TS28, northern) PMID:1426618; (TS24, RNA in situ) PMID:8922523; 1 more
- Id2: (TS24, RNA in situ) PMID:8922523; (TS20, RNA in situ) PMID:7637581
- Id3: (TS24, RNA in situ) PMID:8922523; (TS28, northern) PMID:2000388
- Ide: (TS22, RNA in situ) PMID:14681479
- Idh1: (TS22, RNA in situ) PMID:14681479; (TS22, RNA in situ) PMID:17626619
- Idh2 (isocitrate dehydrogenase 2 (NADP+), mitochondrial): (TS22, RNA in situ) PMID:14681479; (TS22, RNA in situ) PMID:17626619
- Idh3a: (TS22, RNA in situ) PMID:17626619; (TS22, RNA in situ) PMID:14681479
- Idh3b: (TS22, RNA in situ) PMID:14681479; (TS22, RNA in situ) PMID:17626619
- Idh3g: (TS22, RNA in situ) PMID:14681479; (TS22, RNA in situ) PMID:17626619
- Idi1: (TS22, RNA in situ) PMID:14681479
- Ifit1 (interferon-induced protein with tetratricopeptide repeats 1): (TS22, RNA in situ) PMID:14681479
- Ifit2: (TS22, RNA in situ) PMID:14681479
- Ifitm1: (TS21, knock-in reporter) PMID:23115618; (TS22, knock-in reporter) PMID:23115618
- Ifna7 (interferon alpha 7): (TS24, RNA in situ) PMID:7925651
- Ifngr2: (TS22, RNA in situ) PMID:14681479
- Igf2: (TS27, northern) PMID:11923202; (TS27, RT-PCR) PMID:11923202; 1 more
- Igf2bp1: (TS23, RT-PCR) PMID:16009965; (TS24, RT-PCR) PMID:16009965; 1 more
- Igf2bp3: (TS24, RNA in situ) PMID:15226823
- Igfbp3 (insulin-like growth factor binding protein 3): (TS20, RT-PCR) PMID:15809042
- Igfbp4: (TS26, RNA in situ) PMID:10960348
- Igh-Ia: (TS28, northern) PMID:11902337
- Igsf5: (TS22, RNA in situ) PMID:14681479
- Ikzf3: (TS28, RT-PCR) PMID:16971476; (TS25, RT-PCR) PMID:16971476
- Il10rb: (TS22, RNA in situ) PMID:14681479
- Il11ra1: (TS28, northern) PMID:8662802
- Il11ra2: (TS28, northern) PMID:8662802
- Il13: (TS28, RT-PCR) PMID:9619371
- Il6: (TS22, RT-PCR) PMID:19109197; (TS26, RT-PCR) PMID:19109197
- Il7r: (TS23, immunohistochemistry) PMID:10330270
- Ilf3: (TS24, RNA in situ) PMID:15226823
- Impa1: (TS22, RNA in situ) PMID:14681479
- Impa2: (TS22, RNA in situ) PMID:14681479
- Impact (impact, RWD domain protein): (TS26, RT-PCR) PMID:32324833
- Impdh2: (TS22, RNA in situ) PMID:14681479
- Inmt: (TS22, RNA in situ) PMID:14681479
- Inppl1: (TS28, RT-PCR) PMID:10610720
- Ins1: (TS25, RT-PCR) PMID:12702762
- Ins2: (TS25, RT-PCR) PMID:12702762
- Ip6k1: (TS22, RNA in situ) PMID:14681479
- Ippk: (TS22, RNA in situ) PMID:14681479
- Iqgap1: (TS24, RNA in situ) PMID:15457341; (TS18, RNA in situ) PMID:15457341
- Iqgap2: (TS18, RNA in situ) PMID:15457341
- Isl1 (ISL1 transcription factor, LIM/homeodomain): (TS25, RT-PCR) PMID:21220053; (TS22, RNA in situ) PMID:14681479
- Islr2 (immunoglobulin superfamily containing leucine-rich repeat 2): (TS22, RNA in situ) PMID:14681479
- Isx: (TS28, RT-PCR) PMID:39645027; (TS28, RT-PCR) PMID:16971476; 6 more
- Itga2: (TS28, immunohistochemistry) PMID:8626034
- Itga3: (TS22, RNA in situ) PMID:14681479
- Itga4: (TS22, RNA in situ) PMID:14681479
- Itgax: (TS25, immunohistochemistry) PMID:10330270
- Itgb1: (TS28, western) PMID:21711689
- Itih4: (TS28, RT-PCR) PMID:15939374
- Itln1: (TS28, western) PMID:16936804; (TS26, immunohistochemistry) PMID:16936804; 3 more
- Itpa: (TS22, RNA in situ) PMID:14681479
- Itpk1: (TS22, RNA in situ) PMID:14681479
- Itsn1: (TS22, RNA in situ) PMID:14681479
- Ivd: (TS22, RNA in situ) PMID:14681479
- Jade3: (TS22, RNA in situ) PMID:14681479
- Jarid2: (TS22, RNA in situ) PMID:14681479
- Jchain: (TS28, northern) PMID:11902337
- Jmjd6: (TS24, RNA in situ) PMID:14645847
- Jun: (TS22, RNA in situ) PMID:14681479
- Jund: (TS22, RNA in situ) PMID:14681479
- Kars1: (TS22, RNA in situ) PMID:14681479
- Katna1: (TS28, RT-PCR) PMID:30448058
- Katnal1: (TS28, RT-PCR) PMID:30448058
- Kcnk7: (TS28, RT-PCR) PMID:10206991
- Kcnn4: (TS22, RNA in situ) PMID:14681479
- Kcnq1: (TS28, RT-PCR) PMID:9799609; (TS27, RT-PCR) PMID:9799609
- Kctd12: (TS28, northern) PMID:15357420
- Kdm1b: (TS22, RNA in situ) PMID:14681479
- Kdr: (TS26, northern) PMID:9683559; (TS28, knock-in reporter) PMID:20439428; 1 more
- KF876689: (TS28, RT-PCR) PMID:24939938
- Khdc1a: (TS28, RT-PCR) PMID:20668163; (TS28, western) PMID:20668163
- Khdc3: (TS28, northern) PMID:12787504
- Kidins220 (kinase D-interacting substrate 220): (TS28, RT-PCR) PMID:26083449
- Kif11: (TS22, RNA in situ) PMID:14681479
- Kif15 (kinesin family member 15): (TS22, RNA in situ) PMID:14681479
- Kif26a: (TS20, RNA in situ) PMID:19914172; (TS22, RNA in situ) PMID:19914172
- Kif4: (TS22, RNA in situ) PMID:14681479
- Kif5a: (TS22, RNA in situ) PMID:14681479
- Kif5b: (TS22, RNA in situ) PMID:14681479
- Kifbp: (TS22, RT-PCR) PMID:29192291; (TS19, RT-PCR) PMID:29192291
- Kifc1: (TS22, RNA in situ) PMID:14681479
- Kifc2: (TS22, RNA in situ) PMID:14681479
- Kifc5b (kinesin family member C5B): (TS22, RNA in situ) PMID:14681479
- Kit: (TS22, RNA in situ) PMID:14681479; (TS20, RNA in situ) PMID:1699718
- Kitl: (TS28, RT-PCR) PMID:9619371; (TS22, RNA in situ) PMID:14681479
- Klf13: (TS22, RNA in situ) PMID:14681479
- Klf4 (Kruppel-like transcription factor 4 (gut)): (TS25, RNA in situ) PMID:10767086; (TS24, RNA in situ) PMID:10431239; 1 more
- Klf5: (TS24, RNA in situ) PMID:10767086; (TS25, RNA in situ) PMID:10767086
- Kmt2d (lysine (K)-specific methyltransferase 2D): (TS22, RNA in situ) PMID:14681479
- Kmt2e: (TS22, RNA in situ) PMID:14681479
- Kmt5b: (TS23, RNA in situ) PMID:36897941; (TS19, RNA in situ) PMID:36897941; 1 more
- Kmt5c: (TS22, RNA in situ) PMID:14681479
- Kpna2: (TS22, RNA in situ) PMID:14681479
- Kpna4: (TS22, RNA in situ) PMID:14681479
- Kremen1: (TS28, northern) PMID:11267660
- Krit1: (TS19, RNA in situ) PMID:12204286; (TS20, RNA in situ) PMID:12204286; 1 more
- Krt42: (TS28, northern) PMID:12787504
- Kyat1: (TS22, RNA in situ) PMID:14681479
- L1cam (L1 cell adhesion molecule): (TS19, RT-PCR) PMID:29196262; (TS23, RT-PCR) PMID:29196262; 2 more
- L3mbtl2: (TS28, northern) PMID:14597177
